Gene set: RUNX1 20887958 ChIP-Seq HPC-7 Mouse
Species: Mus musculus
Database: Enrichr library ChEA 2022
Study: PMID:20887958
Set type: target genes near binding peaks of a transcription factor in ChIP experiments
Resource: https://maayanlab.cloud/chea3/

Genes (870):
Mapk4, Otop1, Stoml1, F2rl3, Ifngr2, Aspm, Mmp14, Gfod1, Plekhg5, Rps9, Esyt1, Foxp4, Crebbp, Egln3, Cdca5, Emb, Lyl1, Prkcsh, Neurl3, Creg2, Cyb5r1, Gmeb1, Tbl3, Popdc2, Tnfrsf13c,
Tcn2, Xcr1, Aff4, Ankrd13a, Colq, Znrf4, Trerf1, Nyx, Bcl2l1, Mapk12, Oplah, Oit3, Dad1, Acsl1, Cfc1, Slc26a11, Oscar, Mrpl52, Vasp, Lpin1, Ramp1, Smg1, Gmfg, Tuba4a, Cd244a,
Tpm4, Rnmt, Sack1f, Lpcat2, Polr2e, Xpr1, Zmynd8, Tnf, Rnase4, Tbx21, Zcchc2, Pak4, Ankrd54, Znrf2, Snrpe, Pi16, Serpinb2, Ccr10, Tnnt1, Ccdc83, Icam2, Slc6a4, Tbkbp1, Fbrs, Nomo1,
Ccdc12, Ehmt2, Hdgf, Adam23, Nynrin, Nub1, Slc32a1, Rhag, Agr2, Gpr39, Fnbp1l, Msrb3, Cacng1, Ifrd2, Tnk1, Med29, Mxd4, Rab25, F11r, Fbxl2, Cage1, Lrrc32, Atic, Anxa9, Cisd2,
Ranbp3, Palld, Bcl9l, Foxred2, Tnip3, Art4, Lilrb4a, Enthd1, Dctpp1, Rab38, Gimap6, Artn, Phf5a, Dennd2c, Fcer1g, Nup155, Dohh, F2r, Rasgrp4, Mrps31, Grn, Nfatc4, Tmem53, Ier5l, Rbl2,
Ptpn7, Impdh2, Stk38, Psmc1, Rabl2, Havcr2, Pf4, Mrps18a, Arhgap15, Ctsd, Mrpl45, Fam107a, Snrpc, Mapk14, Ccdc138, Sergef, Pim1, B3gnt2, Scamp5, Angptl4, Csf2rb, Sh2d3c, Ccdc32, Ap1m1, Cyth4,
Usp39, Nwd1, Relt, Ap2a1, Usp40, Tgfbi, Odf4, Crlf2, Ltc4s, Enpp7, Spns1, Arnt, Stk25, Acox1, Mafk, Pigl, Spcs3, Nop2, Tap2, Dock8, Hgfac, Map3k2, Evl, Prokr1, Sik1,
Akap5, Clec4d, Mrpl37, Mrpl30, Rgs2, Zbtb9, Ttc1, E2f2, Commd1, Fads1, Ralb, Myo19, Csf2ra, Ifna13, Fth1, Dap, Rapsn, Upp1, Ccr7, Dusp6, Tle6, Scoc, Ubc, Hmga2, Map3k5,
Filip1, Sox5, Atp8a2, Banp, Depdc1b, Tspyl4, Zbed4, Plekhm3, Tmco1, Paox, Hnrnph3, Taok3, Tmem203, Gcnt4, Lonrf2, Sgcb, Fam107b, Rpp25, Arpc3, Ifnar2, Msh6, Irf9, Cdc42ep1, Ypel5, Grap2,
Lpxn, Alox5ap, Zbtb8b, Nudt7, Sh2b1, Procr, Ankzf1, Ehbp1, Gpsm3, Caprin1, B3galt5, Pip5k1a, Cotl1, Txnip, Uba7, Tnik, Rpl37, Pdlim2, Il10, Olig3, Zbtb3, Atg4c, Mad2l1bp, Asphd2, Tmem184a,
Gp9, S1pr4, Capn10, Mpo, Mccc2, Gpam, Atxn10, Foxs1, Cdan1, Epha1, Nme1, Cdkn2d, Treml4, Rhbdd2, Krtcap2, Nrgn, Nt5c2, Snx27, Rgs14, Calm1, Mapk11, Btbd19, Apol6, Commd7, Nt5dc3,
Ptger3, Zscan10, Unc13a, Auh, Ccl7, Scamp2, Cep70, St3gal2, Fhl3, Fancc, Ppp1r12a, Dcaf6, Chd9, Ndufs2, Gpaa1, Nceh1, Fcrlb, Mtpap, Rfc2, Ubxn11, Wdr90, Lif, Aip, Itgb3, Nsmce1,
Arfip1, Kdm5a, Rbp2, Ppp2cb, Plg, Abhd15, Nup160, Fut7, Txndc8, Maf1, Clic4, Sox4, Ccr2, Il20ra, Snrnp25, Fkbp1a, Neurl1b, Scmh1, Psmd13, Inpp5d, Adrb2, B3gnt6, Ak1, Pstpip1, Rictor, Sgip1,
Tspan32, Bnc1, Zfpm1, Cog3, Glrx5, Creb3l1, Tmem135, Vps37c, Ppp1r9b, B9d2, Nfkbil1, Srm, Pdrg1, Il1r1, Sit1, Ndufb10, Wnk4, Eif5a, Slc22a3, Setx, Fbxo9, Tbcb, Dars2, Dusp12, Ttyh3,
Cyp8b1, Atf6, Cxxc5, Rnf180, Nup50, Cela1, Armc3, Pank1, Stip1, Derl2, Tbc1d30, Bola2, Uggt1, F2rl2, Ngly1, Sec31a, Sephs2, Ap3b1, Abca2, Grhpr, Btnl9, S100a10, Lrrn4, Gpsm1, Dnajc16,
Fmnl1, Grm4, Prf1, Clec4g, Slc35b4, Rfwd3, Drc5, Cytip, Cenpo, Rab19, Igsf8, Rtkn, Igsf5, Kiss1r, Cops7b, Ddc, B4galt7, Sh3bp1, Lrrfip1, Abcc1, Atp1b1, Gsg1, Fads2, Pdgfrb, Pttg1ip,
Paqr7, Dyrk3, Wbp2, Emp3, Scrib, Armc9, Ube3b, Grb10, Ogfod2, Tctn1, Csnk1g2, Dhcr24, Tmsb4x, Gas7, Gpatch8, Cdh12, Lst1, Srp68, Galr3, Sec22c, Zfp1, Ahdc1, Ssh1, Dhrs3, Vamp8,
Atp6v0a1, Haao, Ggct, Ankrd9, Kif9, Klrk1, Fam163b, Etv3, Slc20a1, St8sia1, Cmtm7, Hspbp1, Ptgds, Clic1, Prrc1, Nsfl1c, Ddit3, Scarb2, Gtf2ird2, Tubb2a, Bpgm, Slc16a14, Taco1, Fos, Snrnp35,
Rac1, Cd3d, Pml, Lipe, Arrdc5, Rbbp5, Slc24a3, Lgals1, Tmem87a, Tbcc, Tbc1d1, Psd4, Tspan2, Senp6, Arrb1, Sbf2, Runx2, Hagh, Cdh16, Limd2, Rasgrp2, Tuba8, Dus3l, Abcb8, Egr1,
Lmf1, Fnbp1, Gas2l3, Slc18a2, Creb3, Pknox1, Insig1, Mpst, Ugcg, Chaf1a, Tpk1, Atp6v0a2, Sod2, Cpa5, Add3, Bcl3, Elp2, Itih5, Ankrd27, Gnl2, Mc1r, Calr, Dok2, Fbxw5, Mical1,
Ptp4a3, Spesp1, Abhd2, Cap2, Cebpe, Rsbn1l, Edc4, Rptor, Acadm, Ankrd61, Hdac3, Brd2, Vps33b, Cisd3, Magix, Zbtb34, Pts, Tmem131, Naglu, Sytl1, Pafah2, Cd48, Atp13a2, Ephb2, Dmwd,
Trim17, Slc36a3, Scube1, Cirbp, Jag2, Tle3, Agpat5, Itpr2, Tie1, Stk40, Cnbp, Gfi1b, Ppp2r3a, Mmp9, Itgb7, Bak1, Top3b, Rnpep, Dntt, Tspan4, Ly6g6f, Rassf6, Arhgef2, Egfl7, Sike1,
Clec1a, Actr3, Ptpn18, Slc41a3, Stk10, Tnk2, Kcnmb1, Tmod2, Lsr, Zscan2, Arl8b, Ssrp1, Brap, Trim26, Adamts10, Plekha4, Agpat3, Tm9sf4, Pisd, Pigq, Prkrip1, Eya2, Lrrfip2, Optc, Sik3,
Tex9, Pkig, Axl, Bcdin3d, Trem1, Ablim3, Gal3st2, Tcf12, Tmem167b, Lss, Xkr5, Il9r, Gbx1, Polr2a, Itln1, Cabp1, Opa1, P2ry14, Hdhd2, Gcnt2, Ccnt2, Hcfc2, Acox2, Padi2, Aldh1l1,
Bend4, Bin3, Prr3, Itga5, Nr1h4, Pdcd1, Ccs, Dtx2, Kat2b, Hormad2, Itgad, Ncoa4, Cd276, Bid, Prkag2, Hmga1, Strbp, Dusp4, Rab8a, Gna11, Rnf220, Rab11fip3, Stard10, Vpreb1a, Ehd2,
Ddx18, Bmp8a, Sri, Klhl22, Kif17, Eeig2, Atp10a, Traf2, Alad, Arhgap30, Dcakd, Tbl1x, Ccl1, Hax1, Il17ra, Fdft1, Triap1, Flot1, Rasal1, Zfat, Lat2, Sh2b3, Pax8, Srebf2, Stk4,
Shroom3, Mtmr14, Scn11a, Hexim2, Ncapd3, Slc11a1, Il12rb1, Dexi, Cog6, Serpinb10, Cars2, Ggnbp2, Phldb3, Sdccag8, Plekho2, Tpd52, Adipor1, Uap1l1, Arhgdib, Slc44a3, Slc22a8, Wdr5, Map4k2, Rpl18, Apoc2,
Nmu, Parp16, Eif4h, Vma22, Tmbim4, Slc1a3, Snrnp200, Dusp2, Dpm1, Mkrn2, Treml2, Flywch2, Abi3, Ino80c, Ppif, Angptl2, Bhlhe40, Sec16b, Tox2, Pan3, Def6, Ing5, Cd84, Ppcdc, Efcab7,
Arid1a, Cnr2, Dll4, Xkr7, Cd34, Hace1, Lrrc27, Stat3, Pigp, Laptm5, Itgal, Dnajc28, Nrsn2, Phf20l1, Cnot8, Thoc1, Agap2, Trappc9, Zyx, Grhl2, Armc7, Stat4, Arid3b, Hhex, Cops4,
Tmem222, Rapgef6, Eaf1, Tnfaip8l2, Rnf166, Pctp, Stx1a, Kat5, Etnk1, Galr2, Myh3, Gp1ba, Rad51c, Pdzk1ip1, Arid5a, Nsun2, Il21r, Dlgap5, C5ar1, Atad5, Iqgap2, Map4k4, Amdhd2, Tmem9, Slc17a2,
Rdh13, Zc3h12a, Nr1i3, Ezh1, Gsr, Mast2, Tpst2, Zcchc24, Sucnr1, Ffar2, Rcn3, Htr2a, Homer3, Wnk1, Elmo1, P2rx7, Elk1, Bax, Sstr2, Cdh5, Matk, Ubxn2a, Polg2, Cryba4, Ifitm5,
Orai2, Cep68, Sh3bgrl3, Puf60, Rhog, Pde4d, Cks2, Pgm1, Prkd2, Il10ra, Camk1g, B3gnt7, Padi1, Slc26a9, Thsd1, Tmcc3, P2rx1, Rrp8, Hcst, Myo1f, Pgam1, Sash3, Pkdcc, Lrp8, Sla2,
Pde10a, Rps6ka2, Slc15a3, Zcchc4, Usp10, Pde6c, Ggt1, Kctd10, Cuedc1, Rab4a, Nans, Aars2, FUT10, Vav1, Brca1, Arhgap9, Dlgap2, Fam72a, Rgs1, Tnfsf14, Rcor1, Rabep2, Arl6ip5, Tgfb1, Adamts14,
Fam117a, Amz2, Atp2a3, Pdgfb, Ern1, Med20, Ccl3, Dnajb1, Mef2d, Tax1bp1, Lyst, Slain2, Lpo, Prnp, Wdr13, Card10, Med10, Tbc1d9b, Cradd, Ptpn22, Ccnd3, Obscn, Sema4f, Mxra8, Cd81,
Ica1, Gnaq, Aldh16a1, Rpl14, Cited2, Treml1, Ube2f, Trio, Lat, Prtn3, Ermn, Cpb1, Lias, Adra2a, Gpr25, Zfp36l2, Map3k6, Lcp2, Mcfd2
